Organism: Gallus gallus
Source: miEAA, miRBase Seed family mature

microRNAs (1):
gga-miR-12250-5p

microRNA set: GGGGAUG
